Synaptic term: anchored component of postsynaptic membrane
Species: Homo sapiens
Database: SynGO expert annotations, shown on human orthologs
Identifier: GO:0099025
Parent terms: under postsynaptic membrane

Genes annotated directly (6):
- CACNA2D1 (calcium voltage-gated channel auxiliary subunit alpha2delta 1): (Intact tissue, Antibody, Electron Microscopy) PMID 19339603
- CNTN1 (contactin 1): (Intact tissue, Antibody, Electron Microscopy) PMID 1729438
- CNTN2 (contactin 2): (Cultured neurons, Over-expression, Antibody, Confocal, Wide-field fluorescence) PMID 26217189
- LSAMP (limbic system associated membrane protein): (Intact tissue, Cultured neurons, Antibody, Electron Microscopy) PMID 1688937
- MARCKS (myristoylated alanine rich protein kinase C substrate): (Intact tissue, Antagonist / agonist, Electron Microscopy) PMID 2332803
- RAC1 (Rac family small GTPase 1): (Intact tissue, Antibody, Electron Microscopy) PMID 34269176
